syne1
Homo sapiens, Harmonizome dataset GeneRIF Biological Term Annotations

spectrin repeat containing, nuclear envelope 1. This gene encodes a spectrin repeat containing protein expressed in skeletal and smooth muscle, and peripheral blood lymphocytes, that localizes to the nuclear membrane. Mutations in this gene have been associated with autosomal recessive spinocerebellar ataxia 8, also referred to as autosomal recessive cerebellar ataxia type 1 or recessive ataxia of Beauce. Alternatively spliced transcript variants encoding different isoforms have been described. [provided by RefSeq, Jul 2008] (NCBI Entrez Gene Database, 23345)

Set type: biological term
Association: gene-biological term associations from literature-supported statements describing functions of genes
Measurement: association by literature curation

Genes (5):
- PTK2 (protein tyrosine kinase 2)
- FOXE1 (forkhead box E1)
- SYNE2 (spectrin repeat containing nuclear envelope protein 2)
- CSMD1 (CUB and Sushi multiple domains 1)
- SYNE1 (spectrin repeat containing nuclear envelope protein 1)
